tRNA wobble position uridine thiolation
Mus musculus, Gene Ontology annotations

The process in which a uridine residue at position 34 in the anticodon of a tRNA is post-transcriptionally thiolated at the C2 position. This process involves transfer of a sulfur from L-cysteine to position C2 by several steps.

Identifier: GO:0002143
Synonyms: tRNA wobble uridine thiolation; wobble position s2U biosynthesis
Parent terms: is a tRNA wobble uridine modification; is a tRNA thio-modification
Child terms with annotated genes: mitochondrial tRNA wobble position uridine thiolation (1)
Aspect: biological process
Evidence codes: IBA biological aspect of ancestor; IEA electronic annotation; ISO sequence orthology

Genes annotated directly (5):
- Ctu1 (cytosolic thiouridylase subunit 1): involved in, IBA
- Mpst (mercaptopyruvate sulfurtransferase): involved in, IBA
- Urm1 (ubiquitin related modifier 1): involved in, IEA; ISO
- Mocs3 (molybdenum cofactor synthesis 3): involved in, IEA; IBA; ISO
- Ctu2 (cytosolic thiouridylase subunit 2): involved in, IBA

Further genes annotated to more specific terms (1):
- Trmu (tRNA 5-methylaminomethyl-2-thiouridylate methyltransferase)
